# SNU175

Organism: Homo sapiens
Source: Harmonizome dataset CCLE Cell Line Gene Expression Profiles
Set type: cell line
Association: gene-cell line associations by differential expression of gene across cell lines
Measurement: gene expression by microarray

cell line derived from large_intestine (Cancer Cell Line Encyclopedia)

High expression (351):
SLCO1C1, DLEC1, ATP2C2, PRIMPOL, CAPN5, NR3C2, IL1R2, RPL28, TLN2, GSKIP, LOC100271832, SERPINA2, BCL2L14, PRSS58, TEX38, TAS2R1, ST6GALNAC1, NXPE4, OR1D2, REG4, PDE4C, SBSPON, CTBP2, MTNR1A, C10orf95,
ACTL7A, EIF1AX, LINC00261, RTP1, NME9, ZBTB20-AS1, CARMIL1, MNX1, HNRNPL, REG1B, REG1A, PLAAT5, SAMD13, LOC100130331, ODC1, SEPTIN12, FSHR, ARHGEF38, SRI, TNFRSF11A, TMEM168, PRB3, LOC286114, ADD3, TRIM42,
KRCC1, CTBS, CIRBP-AS1, LOC388942, GFPT1, TRAV10, LGALS4, NPHS2, NXPE1, PLCXD2, ZBTB12, STARD6, IQCF2, LINC00347, PRR23E, GJA10, FOXH1, IDH1, SFT2D3, GCGR, DNAJC9-AS1, PRPF39, SI, RHO, JARID2-AS1,
NOXRED1, MUC12, SPINK4, ATOH1, FUT3, ASIC5, TRAV27, ARHGEF10L, LOC100505918, ZNF57, GPRIN3, RAB15, TAS2R4, KRTAP9-4, B3GNT4, AAA1, PCSK4, FOXP1, GPR156, CLEC2L, PLCD1, MUC5B, CBLL2, DNAAF6, GLOD5,
DEFB118, HOTTIP, ZNF204P, FGD4, GHSR, ACBD5, CCDC196, KCNH8, LMNTD1, OXT, BSN-DT, NEU4, OSTCP1, ALPG, LINC00174, TOM1L1, GALNT8, BTBD8, UNC5B, ELOB, SLC35A3, FITM1, AIRE, CCDC54, NEDD4L,
POU2AF3, HOXA13, HSD17B2, PPIL3, CLDN15, CCL16, MGC16142, STAC2, MUC3A, DMGDH, PLA2G2A, SLC25A40, AKAP3, ZNF461, GALNT7, HIPK4, DCAKD, CCDC116, RXFP2, CDCA7, ANG, FNDC11, POF1B, H1-6, FOXA3,
IFT88, ZDHHC11, NUDT12, EFNA3, GARIN2, UCP1, TSACC, GP2, CCL24, LOC643355, AOC4P, DCST2, RAD50, ARHGAP32, C9, CYP11B1, SERPINB5, CLDN19, GNG13, MYO3A, OR5L2, SPATA8, ERVV-1, PPIL6, GNRH2,
SPATA32, S100A14, GPRC6A, B3GNT7, RTL9, GDF3, STAB2, MUC2, LOC100652824, CD300LG, CPS1-IT1, ARHGDIG, GLI2, LOC100505853, LOC644794, C3orf70, LOC286083, USP9X, EPHB4, C9orf152, PKDCC, PIP5K1B, SACK1E, PYY, GPR52,
RNASE4, CATSPERB, TSPO2, ZNF571, SCGB2B2, CDNF, CRMA, NT5C1A, MYO5C, PCSK9, TRMT10A, S100P, LINC00208, AGR2, NLGN3, A4GNT, BTN1A1, AGR3, SNORA68, FAM124A, FAM186A, KLKB1, LMLN, ADIPOQ, SREBF1,
VPS4B, RGMB, TCEA3, STPG2, GOLGB1, CFAP276, EIF2S3, ZC3H12B, CABP5, ZNF524, SPMIP9, PRXL2B, GABRB2, MISO1, LOC100506675, RAP1GAP2, PRAMEF11, BMPR1B, ADRB3, HOXA11-AS, PTPRB, APOF, PLBD1, LOC100507389, GUCA1B,
MAP7D2, LINC02912, C3orf49, CASR, BEST2, KATNAL2, SPATA31H1, RNF186, BKGD, C2orf72, SAXO1, SLC10A1, FUT6, PAFAH2, IL17C, SIAE, RPL22, ITLN1, CFAP263, RPS23, MYOC, NRN1, LINC00445, NOA1, LRIG1,
CSKMT, TEX35, DNASE2B, KDM5C, IFNA21, TACR1, CER1, NOX1, CLRN1, MID1IP1, NEO1, SNHG8, CNNM4, MFSD6, OR51I1, C20orf202, LINC02961, MEFV, PNPLA4, LOC401442, UGT1A8, CERS6, SLC25A34, ELSPBP1, CTXN3,
AK7, PRRC1, PPP1R36, MDS2, ZNF215, ZBTB7C, PDIA2, ARHGAP26, PYROXD1, SPIRE2, CPS1, SEMA4G, KRTAP4-6, LOC401324, SACS-AS1, OR10H3, MST1L, ONECUT2, TRABD2A, MPP3, KRT79, GLOD4, KRT84, TRIM78P, NPY6RP,
RBMY2FP, CPO, ARHGAP20, TMEM45B, VWA3A, CASP5, DUSP8, ENTPD2, SPATA31F2P, CLEC1B, PIGN, ETFBKMT, ZNF497, GRIP2, LIAS, LRRC52, CNNM3, CSN3, KRTAP8-1, UBN2, ME1, KCNE2, DQX1, MMP15, AQP1,
TSPEAR

Low expression (140):
AP1M1, ERCC1, PWP1, HEXIM1, MCFD2, ZGPAT, CRIPT, FBXO11, MYL6B, QSER1, UROS, TMEM109, TRARG1, MSH6, DNTTIP1, MCL1, ARF3, S1PR1, VKORC1, CCND3, H2BC9, MCRIP1, NOP9, MAP7D1, GALR2,
PPID, UQCC2, PSMD13, ZNF79, IRF2BPL, EXOSC7, ATOX1, TNFRSF10C, NME7, RGS19, MACF1, ZMYND8, CISD1, OXTR, CTNNBL1, GC, RNF31, IK, NFKBIA, ROMO1, ACTR1A, SLC25A44, SIPA1, RTF2, NTMT1,
APOBEC3F, DDO, IFI27L2, PXDC1, WDR77, RNF181, EIF2B3, CYP2A7, LIMD2, ZNF341, CBX6, NAT14, COX5A, ARR3, ISG15, C12orf43, UROC1, MOSPD1, ZNF281, PACS1, BARX1, FSCN1, EPS15L1, PITPNM1, PKN1,
MGAT2, PACC1, GRIPAP1, JUNB, GOSR2, KCND3, VEGFB, RNASEH1, PTPRA, LOC440434, TTF1, ZFP69, DHX36, RHOBTB2, CALM2, SLC29A4, HSPA6, MORN1, RFX2, SPCS3, CIMAP1B, ERGIC2, CPNE1, ZRANB2, GALNT2,
ARID3A, SCFD1, H1-2, THADA, SRP72, CCNYL1, LY6K, ZNRD2, ACTR3, ORMDL2, ARHGEF17, ITPRIP, PRPF31, KCTD17, COMMD1, PSMC4, LOC100129361, SLC39A10, PSME3, ZSWIM3, TAF10, PPP1R21, BCKDK, C19orf12, ODR4,
SLX9, MPV17, SAP30BP, ARL6IP4, KTI12, APOL2, FLNA, PSMD12, HSP90B1, ELOVL6, CCDC85B, NICOL1, SFXN1, OAT, SPAG9
